# small pancreatic islets

Organism: Mus musculus (genes given as human orthologs)
Source: Harmonizome dataset MPO Gene-Phenotype Associations
Set type: phenotype
Association: gene-phenotype associations from phenotyping studies of knockout mice
Measurement: association by various assays depending on phenotype

decrease in the size of the clusters of hormone-producing cells that are scattered throughout the pancreas (Mammalian Phenotype Ontology, MP_0009172)

Genes (40):
ALX3, AQP7, BAD, BGLAP, CDK4, CES1, CLOCK, COL1A1, DACH1, E2F1, EIF2AK3, GCK, GDF11, GHR, GLIS3, HHIP, HIPK3, HMGA1, INS, INSL5, INSM1, IRS2, KL, LEP, MGMT,
MNX1, MPG, MYD88, NCOA5, NKX2-2, NKX6-1, PDPK1, PDX1, PRLR, RASGRF1, RBM4, RBM4B, RPS6KB1, THRA, TLR2

Link: http://www.informatics.jax.org/searches/Phat.cgi?id=MP:0009172
